# inositol phosphate phosphatase activity

Organism: Candidozyma auris
Source: Gene Ontology annotations
Aspect: molecular function
Evidence codes: IEA electronic annotation

Catalysis of the reaction: inositol phosphate(n) + H2O = inositol phosphate(n-1) + phosphate. This reaction is the removal of a phosphate group from an inositol phosphate.

Genes annotated directly (1):
- B9J08_002554: enables, IEA

Further genes annotated to more specific terms (2):
B9J08_004734, B9J08_001798

Identifier: GO:0052745
Parent terms: is a phosphatase activity
Child terms with annotated genes: inositol bisphosphate phosphatase activity (2); inositol trisphosphate phosphatase activity (2); inositol tetrakisphosphate phosphatase activity (1); inositol pentakisphosphate phosphatase activity (1)
